GO term: amino acid transmembrane transporter activity
Species: Pseudomonas aeruginosa PAO1
Database: Gene Ontology annotations
Description: Enables the transfer of amino acids from one side of a membrane to the other. Amino acids are organic molecules that contain an amino group and a carboxyl group.
Identifier: GO:0015171
Synonyms: amino acid permease activity
Parent terms: is a transmembrane transporter activity
Child terms with annotated genes: amino acid:monoatomic cation symporter activity (7); neutral L-amino acid transmembrane transporter activity (12); L-amino acid transmembrane transporter activity (18); gamma-aminobutyric acid transmembrane transporter activity (2); ABC-type amino acid transporter activity (9); D-amino acid transmembrane transporter activity (2); arginine:ornithine antiporter activity (2); arginine:agmatine antiporter activity (1); methionine transmembrane transporter activity (2)
Aspect: molecular function
Evidence codes: IBA biological aspect of ancestor; IEA electronic annotation

Genes annotated directly (1):
- PA2042 (serine/threonine transporter SstT): enables, IEA

Genes annotated directly: enables, IBA (23):
- ambA (protein AmbA)
- chpE (chemotactic transduction protein ChpE)
- lysP (lysine-specific permease)
- PA0789 (amino acid permease)
- PA1340 (amino acid ABC transporter permease)
- PA1341 (amino acid ABC transporter permease)
- PA1620 (hypothetical protein)
- PA2202 (amino acid permease)
- PA2203 (amino acid permease)
- PA2710 (hypothetical protein)
- PA2916 (hypothetical protein)
- PA2929 (hypothetical protein)
- PA3665 (hypothetical protein)
- PA4023 (transporter)
- PA4193 (ABC transporter permease)
- PA4194 (ABC transporter permease)
- PA4365 (transporter)
- PA4507 (hypothetical protein)
- PA4804 (amino acid permease)
- PA4981 (amino acid permease)
- PA5097 (amino acid permease)
- PA5155 (amino acid ABC transporter permease)
- PA5341 (hypothetical protein)

Further genes annotated to more specific terms (35):
gltP arcD braZ PA5152 PA5503 PA2252 hisP PA5074 PA2079 gltS putP PA0220 PA1360 gabP PA0313 PA1257 PA2533 PA1194 PA1256 PA4912 PA1819 PA4757 PA3641 PA1258 braF
braB aotP PA5075 PA1485 PA5249 PA2350 braD PA4192 PA1339 PA4910
